Set: GOBP_REGULATION_OF_CYTOPLASMIC_TRANSLATION
Species: Homo sapiens
Database: MSigDB 2026.2.Hs, GO biological process
Description: regulation of cytoplasmic translation
Exact source: GO:2000765

Members (50):
AKT2, ALKBH3, CNBP, CPEB1, CPEB2, CPEB3, CPEB4, CSDE1, DAP, DAPL1, DHX36, DHX9, EEF2, EIF2AK2, EPRS1, FMR1, GAPDH, HABP4, HHEX, HNRNPD, HNRNPU, HTATIP2, IGF2BP1, IMPACT, LIN28A,
METTL3, MTOR, NCK1, NMNAT2, NPM1, PABPC1, PAIP1, PARP16, PIWIL2, PKM, PKP1, PRRC2A, PRRC2B, PRRC2C, RBM24, RPL13A, SERBP1, SH3BGRL, SYNCRIP, UNK, YBX1, YBX3, YTHDF2, ZCCHC13, ZNF385A
